Organism: Homo sapiens
Source: Harmonizome dataset Pathway Commons Protein-Protein Interactions
Set type: interacting protein
Association: protein-protein associations from low-throughput or high-throughput protein-protein interaction data
Measurement: association by data aggregation

Genes (19):
DERL1, FAF2, GOLGA1, SYVN1, UBC, UFD1, HUWE1, CANX, SELENOS, AMFR, NPLOC4, LAMP1, VCPIP1, VCP, UBXN2A, ABCC12, NSFL1C, UBXN2B, TFRC

Gene set: SVIP
small VCP/p97-interacting protein.  (NCBI Entrez Gene Database, 258010)
Link: http://www.ncbi.nlm.nih.gov/gene/258010
